Set: decreased interleukin-12 secretion
Species: Mus musculus (genes given as human orthologs)
Database: Harmonizome dataset MPO Gene-Phenotype Associations
Description: reduction in the production or release of a heterodimeric cytokine that plays a role in innate and adaptive immune responses; it is produced by dendritic cells, macrophages and a variety of other immune cells and plays a role in the stimulation of interferon-gamma production by T-cells and natural killer cells (Mammalian Phenotype Ontology, MP_0008664)
Link: http://www.informatics.jax.org/searches/Phat.cgi?id=MP:0008664
Set type: phenotype
Association: gene-phenotype associations from phenotyping studies of knockout mice
Measurement: association by various assays depending on phenotype

Genes (26):
- APBA3 (amyloid beta precursor protein binding family A member 3)
- BCL3 (BCL3 transcription coactivator)
- CCR6 (C-C motif chemokine receptor 6)
- CD28 (CD28 molecule)
- CD36 (CD36 molecule (CD36 blood group))
- CLIC4 (CLIC family member 4)
- FLT3 (fms related receptor tyrosine kinase 3)
- GADD45B (growth arrest and DNA damage inducible beta)
- HLA-DQB1 (major histocompatibility complex, class II, DQ beta 1)
- IL15 (interleukin 15)
- LAT2 (linker for activation of T cells family member 2)
- MARCHF1 (membrane associated ring-CH-type finger 1)
- MAVS (mitochondrial antiviral signaling protein)
- MYD88 (MYD88 innate immune signal transduction adaptor)
- NFKBIZ (NFKB inhibitor zeta)
- PELI1 (pellino E3 ubiquitin protein ligase 1)
- SIGLEC1 (sialic acid binding Ig like lectin 1)
- SLC15A4 (solute carrier family 15 member 4)
- SPP1 (secreted phosphoprotein 1)
- TLR2 (toll like receptor 2)
- TLR6 (toll like receptor 6)
- TNFRSF9 (TNF receptor superfamily member 9)
- TNIP1 (TNFAIP3 interacting protein 1)
- TRAF6 (TNF receptor associated factor 6)
- TRIB1 (tribbles pseudokinase 1)
- TRPM2 (transient receptor potential cation channel subfamily M member 2)
